Organism: Homo sapiens
Source: Enrichr
Each entry lists genes read from a pathway figure of a published paper.

## PMC7873896 F4
Genes: WNT10B, WNT5A, WNT5B, LRP6, LRP5, WNT1, DKK1

## PMC6513092 F7
Genes: MAPK8, BAX, PTOV1, RACK1, PIN1

## PMC6606008 F4
Genes: LATS2, LATS1, TAFAZZIN, MST1, VGLL4

## PMC5516940 F5
Genes: NDUFA7, COX17, NDUFB10, SDHD, SDHB, SDHC, SDHA

## PMC2763943 F2
Genes: PAK1, MAPKAPK2, TRADD, PDK1, NOX1

## PMC7424006 F10
Genes: MYD88, IRF5, TRAF6, TIRAP, VCAM1, TLR4, ICAM1

## PMC2773962 F6
Genes: TBX2, BMP4, BMP2, TGFB2, HAS2, BMPR1A

## PMC6937654 F1
Genes: TGFB1, SMAD3, SMAD2, VDR, COL3A1, SMAD4, SMAD7

## PMC6571165 F2
Genes: BRD4, GRK2, SMAD4, HDAC1, SRF, EGFR

## PMC7427467 F5
Genes: IL4, IL10, CD4, CCL12, IL27, IFNG, CCL2, TNF

## PMC6998289 F1
Genes: PCNA, FBXW7, USP28, SHPRH, DTL, PDK1, POLI, PAF1

## PMC7353046 F7
Genes: DOCK6, NOTCH1, ARHGAP31, EOGT, DLL4, RBPJ

## PMC7927147 F1
Genes: BMPR2, SMAD5, SMAD4, SMAD1, BMPR1B

## PMC7538629 F5
Genes: FAS, CD36, FADS2, MFN1, FADS1

## PMC7123108 F2
Genes: PNP, NT5E, ADK, PNP2, ADA, APRT

## PMC7709275 F5
Genes: EGLN2, G6PD, RCN1, G6PDX, ATF6, EIF2A, ATF4

## PMC7907466 F1
Genes: C5, C6, C7, C9, TCN1, C2, C3

## PMC7764352 F7
Genes: POLE, TFRC, USP4, SOST, RPSA

## PMC5730868 F1
Genes: SOX2, SHH, APC, SMO, PTCH2, SUFU, PTCH1, NANOG

## PMC7913382 F5
Genes: EGF, TAFAZZIN, STAT3, KRAS, GRB2, EGFR

## PMC2809778 F2
Genes: PINK1, TRAP1, HTRA2, TFAM, POLRMT, POLG

## PMC2938013 F9
Genes: GSK3B, CDK5, NDEL1, DIXDC1, DISC1

## PMC7432706 F2
Genes: SOCS3, IRS2, STAT3, SH2B1, AGRP, JAK2

## PMC5470738 F1
Genes: EPO, LRP1, APOE, PLGRKT, LDLR, AAAS

## PMC7708378 F4
Genes: LYN, IRS1, H2-M3, MAK, HLA-G, JAK2

## PMC7176996 F5
Genes: APAF1, BAX, FADD, MTOR, EGFR

## PMC4112878 F1
Genes: BIK, BAD, BCL2, BAX, ATF6

## PMC3676795 F2
Genes: BAD, XIAP, BNIP3L, BAX, PTEN, FADD, PDK1, BID

## PMC7047114 F6
Genes: MYD88, TRAF6, IRAK1, IRAK4, GLRX, TLR4

## PMC59539 F2
Genes: BMP4, SHH, SMO, FGF10, FGFR2

## PMC3674567 F4
Genes: CAT, CYP11A1, STAR, PTGS2, PGF

## PMC8021541 F2
Genes: MBNL3, MMP2, CDH2, CARM1, PTEN, MMP9, EGFR

## PMC8040309 F3
Genes: LAG3, FGL1, STAT3, PARP1, MTOR, JAK2

## PMC7533893 F6
Genes: IDH1, UGDH, MAT2A, MAL, FAS, ME1, PHGDH, CIT

## PMC7684908 F1
Genes: SLK, ATF1, BAD, CREM, ATF1-PS, CAMKK2

## PMC2889494 F3
Genes: ACE2, ORC6, TF, TRF, SWI5, ARAP1, CCR4

## PMC7567113 F8
Genes: IFT88, STX18, KIF3B, BCL2, BAX, BNIP1, SEC22B, USE1

## PMC7223841 F4
Genes: AFMID, QPRT, KYNU, HAAO, ACMSD, KMO

## PMC7444376 F3
Genes: LRP6, KREMEN2, KREMEN1, LRP5, DKK1

## PMC6336527 F2
Genes: SLK, POMC, MC1R, TYRP1, DCT, MITF, TYR


Collection: PFOCR Pathways 2023
